non-motile cilium assembly
Gallus gallus, Gene Ontology annotations

The aggregation, arrangement and bonding together of a set of components to form a non-motile cilium.

Identifier: GO:1905515
Synonyms: non-motile cilium formation; nonmotile cilium assembly; nonmotile cilium formation
Parent terms: is a cilium assembly
Aspect: biological process
Evidence codes: IBA biological aspect of ancestor; IEA electronic annotation

Genes annotated directly (3):
- ARL13B (ADP ribosylation factor like GTPase 13B): involved in, IBA; IEA
- PCM1 (pericentriolar material 1): involved in, IBA; IEA
- TMEM17 (transmembrane protein 17): involved in, IBA; IEA

Genes annotated directly: involved in, IBA (14):
CC2D2A, GORAB, ARL13A, IFT57, RPGRIP1L, IFT122, TBC1D32, IFT88, CSNK1D, CEP290, FUZ, LOC100858995, TMEM80, NPHP1

Genes annotated directly: involved in, IEA (12):
- A0A8V0YE07
- BBS2 (Bardet-Biedl syndrome 2)
- BBS7 (Bardet-Biedl syndrome 7)
- C2CD3 (C2 domain containing 3 centriole elongation regulator)
- CEP126 (centrosomal protein 126)
- CEP250 (centrosomal protein 250)
- CEP89 (centrosomal protein 89)
- ENKD1 (enkurin domain containing 1)
- KCNF1 (potassium voltage-gated channel modifier subfamily F member 1)
- KCNQ1 (potassium voltage-gated channel subfamily Q member 1)
- PIBF1 (progesterone immunomodulatory binding factor 1)
- TTC8 (tetratricopeptide repeat domain 8)
